Breast_Perreard06_53genes_RT-PCR_Molecular_Subtype_Intrisinc_Genes
Homo sapiens, GeneSigDB

RT-PCR Breast Cancer Molecular Subtype Intrisinc Genes

Tissue: Breast
Study organism: Human
Platform: Agilent Arrays (more than 1)
Source paper: PMID 16626501, Suppl21

Genes (52):
ACADSB AURKA B3GNT5 BIRC5 BUB1 C1orf198 CDK2AP1 CENPF CFB CKS2 COX6C CX3CL1 CYB5A DSC2 EGFR ERBB2 ESR1 FOXA1 FZD7 GARS1 GATA3 GRB7 GSTP1 GTPBP4 HSD17B4
HSPA14 KIT KRT17 KRT5 MKI67 MTFR2 MYBL2 NAT1 NEK2 PCNA PGR PLAAT4 PLOD1 PTP4A2 RABEP1 REEP5 S100A11 SDC2 SEC16A SLC39A6 SLC7A6 SLPI TAP1 TOP2A TRIM29
TTK XBP1
